Organism: Homo sapiens
Source: miEAA, GO Annotations indirect mature

microRNAs (8):
- hsa-miR-16-5p
- hsa-miR-17-5p
- hsa-miR-218-5p
- hsa-miR-32-5p
- hsa-miR-320a-3p
- hsa-miR-331-3p
- hsa-miR-92a-3p
- hsa-miR-92b-3p

microRNA set: tRNA aminoacylation for mitochondrial protein translation (GO:0070127)
